Organism: Homo sapiens
Source: ChIP-Atlas target genes
Method: ChIP-seq peaks within 1 kb of the transcription start site, averaged over public experiments; at most 1,000 genes are listed

Genes ranked by mean peak score (1000):
RASGRP3, SLC25A12, ITPRID1, TBX3, GATA4, LGR5, SLC45A4, PAX6, ARHGEF10L, GRB7, CLIC5, APOA2, QSER1, RUFY1, ACKR3, FEZF1, SPECC1, PERCC1, DPP4, SMIM15, TRIM44, PLAGL1, SAXO2, EFL1, RPL27,
LPAR4, RUNX1T1, CCN2, GLYATL1, TAS2R9, ZBTB38, PTK2B, IL15RA, C8A, NBR1, NR0B2, CDC50A, CDC42EP3, NPAS4, MGST2, WDPCP, MDH1, ALDH3A2, ANKFY1, IGFL2, KDM3A, PRUNE2, APOB, SRI, DENND2C,
ZBTB40, FZD3, HK1, TEPSIN, NDUFAF8, SPACA1, ST18, IFTAP, SPATC1L, CRABP2, PNLIPRP1, MTF2, TLE4, PDHA1, SYS1, VENTX, CYCS, SLX1B, SLX1A, BOLA2B, BOLA2, RASSF5, MTRNR2L8, TFPT, PRPF31,
NIBAN1, RESF1, ZMPSTE24, SMG5, MYADM, MRTFB, VIT, ZCCHC8, GSTO1, OSBPL6, OTX1, ANP32E, DNPEP, NEDD4L, MTRNR2L2, BOLA2-SMG1P6, VILL, CLPB, PIK3C2B, ZNF106, ADH1B, OTOP3, SPATA2, IQCJ-SCHIP1, IQCJ,
CGGBP1, C3orf38, PEX3, ADAT2, ISX, KRTAP3-1, PLAAT5, CCNG2, HES1, GBA1, ZSCAN32, ZNF174, SLC33A1, C1QTNF9, SF3B5, DNAH2, RPS29, DCHS1, ALG10, AMBP, TUT1, VTN, CLDN18, ANKDD1B, ZNF649,
REC8, TMEM94, C2CD5, SP5, MPV17L2, IPO4, ANK3, ST3GAL6, DUSP6, FABP5, SARM1, DDIT4L, SASH1, RPLP1, COX16, GTF2H4, RTTN, APOA1, CBLB, TMEM107, SMARCD2, OSBPL8, LRP6, KIAA0319L, SPDYE14,
LOC100129484, GATAD2A, CALM2, WTAP, SOD2, SCAMP4, ADAT3, MUC2, DUSP9, CELSR3, CFAP20, ZNF331, EIF3F, MALRD1, RGPD2, RGPD1, RAB5B, VIRMA, SUPT7L, SLC4A1AP, ADAM9, RPIA, DDX6, APOC1, CNOT6L,
RHBDD1, WWOX, ZNF76, SMAD7, FRA10AC1, ZFYVE1, MRPS15, SIRT4, TMEM9, HTR5A, AKAP9, XKR7, ABCB8, STX18, CALCOCO1, CRK, SPDYE10, HNF4A, NFE2L2, S100A10, FGD4, RAB3C, POFUT3, DLG2, PKDCC,
IRS1, IQSEC3, TTC3, MRO, THAP1, AURKAIP1, ARHGAP24, RBFOX1, NR2F1, PDGFD, FGA, RPL13A, ZNF335, HNMT, GLRA1, MMACHC, CCDC163, INTS5, OIP5, NUSAP1, EIF2B3, RPA2, CHMP4B, TOMM20, TBL1X,
VTA1, PPIP5K2, NMBR, GIN1, SNX17, EIF2B4, LPIN1, PIGP, FGFR4, GRAMD2B, AGK, KRT4, RPS7, SDR39U1, DDX23, RETNLB, RIF1, HABP2, COX14, ZNF318, IL4R, METTL13, MACIR, DSP, UBR2,
ERRFI1, TCERG1, CCDC88A, POGK, FASTKD1, DDX41, ETV4, TSSC4, GSTA4, SEMA3E, CHCHD3, ARHGEF1, KMT2D, UBALD2, RBM42, RPS26, SF3B2, PAM, ANKRD1, LARS1, DNAJC22, UTP3, SPRING1, RNFT2, ZNF507,
PKM, IFRD2, DTD2, RNF128, SPART, DIAPH1, BBX, DAPK2, EXOC2, NUF2, SF3A3, MRPS14, MDM4, FZD1, KDSR, IST1, ASAP1, AMBRA1, KPNB1, IGSF9, HBP1, CALD1, STAT1, SOX6, C11orf58,
TMPRSS13, VCP, FEM1A, NARS1, COPS4, REPS1, CALR3, C19orf44, VPS50, HEPACAM2, PAFAH2, KMT2A, CCDC59, DNASE1, TYK2, NR5A2, SYNJ2BP-COX16, SYNJ2BP, MIA3, MARS1, ARHGAP9, KHSRP, PARVB, SKIC2, NELFE,
MAD2L1BP, GTPBP2, RCAN1, RBBP5, KATNB1, GPKOW, EPSTI1, UBC, SNX12, MRPS30, USP30, FGF8, BAMBI, EHF, ZCCHC3, CREBL2, HPN, ALG10B, COMMD2, PSMA1, ZMAT2, ZIK1, PPIL1, ZNF141, SNX27,
GC, PIK3AP1, SMARCD3, GP2, CSTF1, AURKA, ZBTB20, MVD, P4HB, BRD2, SMLR1, SETDB2, CAB39L, PRPF4, CDC26, CCDC141, ZNF586, THRAP3, PIK3R1, CNOT1, UBE2B, IQGAP2, CDKL3, NDUFS2, TRIP4,
CDK12, VIPAS39, AHSA1, VPS29, RAD9B, ECT2, PAXBP1, TUT7, DARS2, CENPL, ABHD2, HNRNPUL1, HNRNPD, DENND2B, RBSN, RETSAT, PDZRN3, PPP6R1, STT3A, SFSWAP, KCNAB2, INTS9, HMBOX1, CCDC146, MORN4,
ZCCHC4, TSLIG1, RBBP4, MMS22L, EXPH5, LRMDA, UBE2C, CPLX2, PSMC3, HSD17B4, TFF3, SRRM2, NMT1, DCAKD, NEK2, SNAPC3, GHRL, CNR1, TRMT2A, RANBP1, AP3M2, RNF44, OPA1, POLG, SLC38A9,
WDR43, NDUFAF5, ESF1, ZNHIT3, RABGGTA, BRWD1, SPHK2, RPL18, PHB1, BCAR3, TMEM72, ATOH1, ZNF227, CCNG1, FASTK, TARBP2, RFWD3, HEATR5A, TMEM222, ZC3H6, TRAPPC14, ZNF501, KDM8, XAB2, CIAO2A,
ADNP, INO80C, OTUB1, TJP3, CAPS2, RPL22L1, LAPTM4B, PPME1, C2CD3, SELENOK, ZNF229, ZNF571, ZNF540, ELAC2, BDH1, PRKAB2, PCBP2, CHD1L, TMEM242, SCARA3, TNFAIP1, IFT20, TOP2B, TBL1XR1, POLR1H,
ZNF785, NUCKS1, DNM2, NCAM1, RTRAF, TMEM60, PHTF2, ZNG1E, GTF3C5, API5, SCNM1, MSH5, LYSMD1, SHC2, IGFBP2, ZNF408, ARHGAP1, TGFBR3, PHIP, ARID4A, DHRS3, UBB, MSANTD4, ABAT, NDUFA5,
MED23, CELF2, PRR14, UGT2B11, TINAG, SIRT2, NFKBIB, SRPRA, HIBCH, TMEM198, RPS13, CYB5R4, CHPF, ZNG1C, ADH1A, RFX1, SYP, MRPL44, DDX49, COPE, KBTBD6, GATB, FGF1, ZNF225, KLHL18,
KIF9, EIF3D, ZNF384, OGT, SOWAHB, PPM1A, CTU1, PTCD3, POLR1A, RPL37, TXNL4B, DHX38, SHF, PI4K2A, SPRY1, ZGPAT, ARFRP1, BMF, RPL38, ARL1, ITGB3BP, EFCAB7, CAPRIN1, ZNF155, RBM48,
PEX1, IARS1, E2F7, ZNF547, TRAPPC2B, TPX2, WNT11, FZD2, INTS12, GSTCD, NOTCH2NLA, ARMH3, USP1, TRIB1, TMEM178A, PIP4P1, PUM3, ASF1B, SIRT6, RPL22, ANKRD24, CISD2, N4BP2L2, MFN2, RCOR1,
PHF12, FAM76B, CEP57, PEMT, KCTD9, CDCA2, AHCYL1, SCAF1, CAMK2D, RBL1, PCM1, TDRKH, SH3PXD2A, POLR2J3, SAP30BP, RECQL5, VPS4B, MRPL3, CCNJ, SSBP1, RIC8B, NUP153, ARRDC4, VCPIP1, LMO7,
KANSL1, C8orf44-SGK3, ZW10, SYBU, DSTYK, CTXN3, AMOTL2, PPP1R12B, STIL, ARB2A, ZKSCAN2, SP8, B4GALT4, PIH1D2, NKAPD1, HEXIM2, SKA2, PRR11, GALK2, COPS2, AKR1B1, EIF2AK3, SH2B1, RIPOR2, PGBD4,
EMC7, FDPS, ZNF304, SLC35B4, SLC24A1, INTS14, ZNF805, UGT2A3, TMEM126B, VWC2L, TTBK2, SALL4, NUS1, DAP, FBXO11, ESYT3, DCLRE1B, AP4B1, HMGB2, IFT38, COG3, NUDCD1, EHBP1, CUEDC2, TTC6,
TTC39C, FOXA1, SNRPE, TMEM86B, TRIP12, FBXO36, BTRC, ZNF566, RPL24, TBC1D19, TOMM40, SF3B6, FAM228B, PDE12, EIF2B5, DNAH5, DCAF1, GTF3C3, NDUFS8, AP4E1, C6orf89, ZNF444, PTPN4, PRSS47P, ING3,
EPB41L5, EXOC1, RPL23A, PRPF19, ZNF226, UBE2F, GOLPH3L, HMGCR, PA2G4, CCNT1, CEACAM6, RPGRIP1L, FTO, NTSR2, SECISBP2L, RARS2, ORC3, MRPL48, ETFDH, CMTM8, C4orf46, TOX4, RBM25, RAB2B, NUP58,
RPF1, LTF, RWDD1, POLD3, RBM14-RBM4, RBM14, LONP1, HSD17B12, CATSPERD, BANP, TPRKB, ZFYVE26, COPS7A, ZNG1F, CKAP2L, TTC4, SKA1, CRLS1, STAT3, ZNF549, APH1A, RTEL1, RACGAP1, CCNI, KCTD5,
HLTF, RMND1, PDE4D, ELAVL2, DCPH1, RRN3, OS9, KDM5C, CDK5RAP1, CCAR2, SART3, ISCU, MRPL37, DDOST, CYB5R5, C18orf21, ZNF609, TTC21B, KDM4B, DHX8, ZNF140, LSG1, CEP128, TMEM245, SLC25A36,
NDUFAF1, ILF2, DOLPP1, ALPK3, GOLGB1, ZBTB18, TTC13, LRRC37A3, HIKESHI, BRAP, ACAD10, ARF1, PLGRKT, INVS, FUT1, ERP44, ARPP19, ST20-MTHFS, PRTG, ATP5F1B, H2AC19, H2AC18, TTC33, OGFOD2, AJUBA,
TSC1, GLRX5, GFI1B, ATAD3A, UBE2K, MICOS13, HSD11B1L, ZCCHC14, FTCDNL1, PRRT1B, HMGB1, ELOC, CDK2AP1, MIGA2, FAM227B, DTWD1, COPS7B, CNTNAP5, TUFM, SCAND3, KIFBP, PRKRIP1, GSK3A, EIF4E, MVB12A,
EMC8, COX4I1, THEM4, USPL1, UGP2, DAGLB, P3H4, HSPE1-MOB4, HSPE1, HSPD1, FKBP10, ZSCAN12, GFM1, HNRNPR, FILIP1L, ST3GAL2, DCP1A, UCHL5, RO60, TM4SF4, MSMO1, ATF6, STX7, MRPS16, EIF3E,
PPP1R37, LYZL6, HBS1L, H2AZ2, ALKBH3, TSC2, TACO1, NTHL1, GPBP1, RALGAPA2, MRPL19, CPOX, FDXACB1, CFAP68, PPP4R3B, CCDC90B, RNF213, DERA, DCTN6, ANKHD1-EIF4EBP3, ANKHD1, HGS, DNM1L, ARL16, TADA1,
CDC25A, THAP10, RAB5C, MTMR9, LRRC49, TMEM115, FCF1, AREL1, WDR36, PPRC1, PEX2, CHN2, ZNHIT6, TUBB4B, GSPT1, OAZ3, NFE2L1, NEURL4, MRPL9, ZNF286A, DPAGT1, CBR4, STIP1, PXMP2, POLE,
TSLIG2, SPRY2, SDK1, COPS8, ARHGEF12, CHCHD5, USP16, SSBP2, PPFIBP2, NUP42, MYLK3, CLTC, NFATC4, VAMP4, SNRPB2, PPP1CC, NEURL2, H2AX, CTSA, RCOR3, NFX1, NOTCH2NLC, CITED2, CCT8, YWHAZ,
FAM169BP, PARP2, SLC25A4, EIF1AD, CCDC50, BANF1, STAT2, MCM7, COQ7, AP4M1, ZNF608, ERCC6L2, ELOVL6, CYTH2, DDX18, TMEM256, IPPK, FBXO38, TTI2, MRPS33, DAB2, UBE2D3, PEF1, MACROH2A1, LOC101927572,
DCAF10, ALKBH6, MZT1, BORA, ATR, RASA1, NEK10, MRPL17, KDM1A, EVI5L, BBS1, RPS11, CAPN10, PNPLA8, RBMS1, ATP7B, ALG11, SMPD3, KRR1, HARS2, HARS1, SMIM22, SEPTIN12, RABL3, GTF2E1,
TIMM10, OGDH, ZNF268, CYP51A1, SEMA3C, MRPL24, MMUT, CS, CENPQ, GLT8D1, EPRS1, ZNF721, PIGG, OSBP, ZNF317, PLXNB1, GORASP2, CCDC77, SRP9, RPS6, NFKBIA, BRIP1, PPIL3, NIF3L1, ZNF202,
RAB30, GOT1, PRDM2, CCPG1, PIERCE2, TTC14, NABP2, CCNC, TBP, QTRT2, PSMB1, CEP78, CCDC191, NEMP1, HIPK1, ATG4C, INO80, FBXO8, CEP44, PAAF1, COA4, SRRT, PPP5D1P, CALM3, ZNF417

Factor: HHEX (hematopoietically expressed homeobox)
